Gene list: DUSP12
Species: Homo sapiens
Database: Harmonizome dataset DEPOD Substrates of Phosphatases
Description: dual specificity phosphatase 12. The protein encoded by this gene is a member of the dual specificity protein phosphatase subfamily. These phosphatases inactivate their target kinases by dephosphorylating both the phosphoserine/threonine and phosphotyrosine residues. They negatively regulate members of the mitogen-activated protein (MAP) kinase superfamily (MAPK/ERK, SAPK/JNK, p38), which is associated with cellular proliferation and differentiation. Different members of the family of dual specificity phosphatases show distinct substrate specificities for various MAP kinases, different tissue distribution and subcellular localization, and different modes of inducibility of their expression by extracellular stimuli. This gene product is the human ortholog of the Saccharomyces cerevisiae YVH1 protein tyrosine phosphatase. It is localized predominantly in the nucleus, and is novel in that it contains, and is regulated by a zinc finger domain. [provided by RefSeq, Jul 2008] (NCBI Entrez Gene Database, 11266)
Link: http://www.koehn.embl.de/depod/showp.php?gene=DUSP12
Set type: phosphatase
Association: substrate-phosphatase associations from curation of literature and protein informatics databases
Measurement: association by data aggregation

Genes (1):
- GCK (glucokinase)
